Organism: Danio rerio
Source: Alliance of Genome Resources disease annotations
Evidence codes: IEA electronic annotation

Associated genes (1):
- aldh18a1 (aldehyde dehydrogenase 18 family, member A1): implicated via orthology, IEA based on ALDH18A1 (Hsa)

Disease: hereditary spastic paraplegia 9A
A hereditary spastic paraplegia that has material basis in autosomal dominant heterozygous mutation in the ALDH18A1 gene on chromosome 10q24.
Identifier: DOID:0110824
Synonyms: AD-SPG9A; autosomal dominant complex spastic paraplegia type 9A; autosomal dominant spastic paraparesis; autosomal dominant spastic paraplegia 9A; bilateral cataracts, gastroesophageal reflux, and spastic paraparesis with amyotrophy; cataracts, motor neuronopathy, short stature and skeletal abnormalities
Parent terms: is a autosomal dominant disease; is a hereditary spastic paraplegia; is a cataract; is a Growth Disorders
